antigen processing and presentation of peptide antigen via MHC class II
Drosophila melanogaster, Gene Ontology annotations

The process in which an antigen-presenting cell expresses a peptide antigen on its cell surface in association with an MHC class II protein complex. The peptide antigen is typically, but not always, processed from a whole protein.

Identifier: GO:0002495
Synonyms: peptide antigen processing and presentation via MHC class II
Parent terms: is a antigen processing and presentation of peptide or polysaccharide antigen via MHC class II; is a antigen processing and presentation of peptide antigen
Aspect: biological process
Evidence codes: IBA biological aspect of ancestor

Genes annotated directly (1):
- CG4080 (uncharacterized protein): involved in, IBA
